ARHGEF12
Homo sapiens, miEAA, miRTarBase mature

microRNAs (9):
- hsa-miR-1225-3p
- hsa-miR-1250-3p
- hsa-miR-21-5p
- hsa-miR-30c-5p
- hsa-miR-329-3p
- hsa-miR-362-3p
- hsa-miR-6077
- hsa-miR-660-5p
- hsa-miR-7-5p
